cholesterol transport
Danio rerio, ZFIN single-gene phenotypes, by affected structure or process

The directed movement of cholesterol, cholest-5-en-3-beta-ol, into, out of or within a cell, or between cells, by means of some agent such as a transporter or pore.

Identifier: GO:0030301
Parent terms: is a sterol transport
Child terms with annotated genes: intracellular cholesterol transport (2)
Aspect: biological process

Genes whose perturbation gives this phenotype (1):
- npc1 (Niemann-Pick disease, type C1): (process quality) WT + MO1-npc1 ZDB-PUB-110602-8

Further genes annotated to more specific terms (1):
- abcd1 (ATP binding cassette subfamily D member 1)
